microRNA set: SOBP
Species: Homo sapiens
Database: miEAA, NPInter mature

microRNAs (115):
- hsa-miR-15b-3p
- hsa-miR-376b-3p
- hsa-miR-6838-5p
- hsa-miR-519c-3p
- hsa-miR-187-3p
- hsa-miR-205-3p
- hsa-miR-16-1-3p
- hsa-miR-769-3p
- hsa-miR-181a-2-3p
- hsa-miR-150-3p
- hsa-miR-4272
- hsa-miR-526b-3p
- hsa-miR-124-3p
- hsa-miR-575
- hsa-miR-363-3p
- hsa-miR-877-3p
- hsa-miR-526a-5p
- hsa-miR-513b-5p
- hsa-miR-520g-3p
- hsa-miR-10a-3p
- hsa-miR-125b-2-3p
- hsa-miR-548p
- hsa-miR-548i
- hsa-miR-30d-3p
- hsa-miR-4280
- hsa-miR-378h
- hsa-miR-93-3p
- hsa-miR-152-3p
- hsa-miR-376a-3p
- hsa-miR-324-3p
- hsa-miR-32-3p
- hsa-miR-1290
- hsa-miR-2116-3p
- hsa-miR-20a-3p
- hsa-miR-518e-3p
- hsa-miR-516b-3p
- hsa-miR-3170
- hsa-miR-497-3p
- hsa-miR-323b-3p
- hsa-miR-141-3p
- hsa-miR-1286
- hsa-miR-770-5p
- hsa-miR-195-3p
- hsa-miR-378a-3p
- hsa-miR-522-3p
- hsa-miR-128-3p
- hsa-miR-921
- hsa-miR-520c-3p
- hsa-miR-192-3p
- hsa-miR-367-3p
- hsa-miR-10b-3p
- hsa-miR-466
- hsa-miR-519d-3p
- hsa-miR-3126-3p
- hsa-miR-4770
- hsa-miR-20b-3p
- hsa-miR-140-3p
- hsa-miR-519a-3p
- hsa-miR-216b-5p
- hsa-miR-424-3p
- hsa-miR-92a-1-5p
- hsa-miR-520h
- hsa-miR-518f-3p
- hsa-miR-523-3p
- hsa-miR-378d
- hsa-miR-3163
- hsa-miR-338-3p
- hsa-miR-548l
- hsa-miR-6088
- hsa-miR-455-3p
- hsa-miR-664a-3p
- hsa-miR-517-5p
- hsa-miR-378c
- hsa-miR-30e-3p
- hsa-miR-1323
- hsa-miR-302f
- hsa-miR-545-3p
- hsa-miR-1236-3p
- hsa-miR-590-3p
- hsa-miR-106b-3p
- hsa-miR-378i
- hsa-miR-548t-5p
- hsa-miR-708-3p
- hsa-miR-106a-3p
- hsa-miR-378e
- hsa-miR-92b-3p
- hsa-miR-422a
- hsa-miR-1537-3p
- hsa-miR-143-3p
- hsa-miR-618
- hsa-miR-148a-3p
- hsa-miR-1913
- hsa-miR-148b-3p
- hsa-miR-513a-3p
- hsa-miR-4263
- hsa-miR-548n
- hsa-miR-576-3p
- hsa-miR-518d-3p
- hsa-miR-30a-3p
- hsa-miR-624-3p
- hsa-miR-516a-3p
- hsa-miR-4328
- hsa-miR-519b-3p
- hsa-miR-15a-3p
- hsa-miR-30b-3p
- hsa-miR-30c-1-3p
- hsa-miR-656-3p
- hsa-miR-378f
- hsa-miR-1229-3p
- hsa-miR-548s
- hsa-miR-25-3p
- hsa-miR-17-3p
- hsa-miR-378b
- hsa-miR-130b-3p
- hsa-miR-1972
